# TG(22:2(13Z,16Z)/18:0/20:5(5Z,8Z,11Z,14Z,17Z))

Organism: Homo sapiens
Source: Harmonizome dataset HMDB Metabolites of Enzymes
Set type: metabolite
Association: protein-metabolite associations by manual literature curation
Measurement: association by literature curation

Genes (34):
- PNLIPRP2 (pancreatic lipase related protein 2 (gene/pseudogene))
- APOA4 (apolipoprotein A4)
- APOC3 (apolipoprotein C3)
- APOB (apolipoprotein B)
- MGLL (monoglyceride lipase)
- LIPE (lipase E, hormone sensitive type)
- PNLIP (pancreatic lipase)
- DGAT1 (diacylglycerol O-acyltransferase 1)
- LIPF (lipase F, gastric type)
- MOGAT2 (monoacylglycerol O-acyltransferase 2)
- CEL (carboxyl ester lipase)
- LIPA (lipase A, lysosomal acid type)
- APOA1 (apolipoprotein A1)
- CD36 (CD36 molecule (CD36 blood group))
- PLB1 (phospholipase B1)
- APOE (apolipoprotein E)
- CPT1A (carnitine palmitoyltransferase 1A)
- MTTP (microsomal triglyceride transfer protein)
- LIPC (lipase C, hepatic type)
- MOGAT1 (monoacylglycerol O-acyltransferase 1)
- LIPG (lipase G, endothelial type)
- CETP (cholesteryl ester transfer protein)
- APOA5 (apolipoprotein A5)
- PNLIPRP1 (pancreatic lipase related protein 1)
- CES1 (carboxylesterase 1)
- SLC27A1 (solute carrier family 27 member 1)
- DGAT2 (diacylglycerol O-acyltransferase 2)
- PNPLA3 (patatin like domain 3, 1-acylglycerol-3-phosphate O-acyltransferase)
- MOGAT3 (monoacylglycerol O-acyltransferase 3)
- PNPLA4 (patatin like domain 4, phospholipase and triacylglycerol lipase)
- CPT2 (carnitine palmitoyltransferase 2)
- CPT1B (carnitine palmitoyltransferase 1B)
- LPL (lipoprotein lipase)
- P4HB (prolyl 4-hydroxylase subunit beta)

Link: http://www.hmdb.ca/metabolites/HMDB54377
